regulation of mammary gland epithelial cell proliferation (GO:0033599)
Rattus norvegicus, miEAA, GO Annotations indirect mature

microRNAs (1):
rno-miR-181a-5p
